# OGT (O-linked N-acetylglucosamine (GlcNAc) transferase)

Organism: Homo sapiens
Source: TransmiR v3, ChIP-seq

Level 1: binding at a predicted promoter (186):
hsa-mir-5787, hsa-mir-568, hsa-mir-6073, hsa-let-7a-3, hsa-mir-23a, hsa-mir-6770-2, hsa-mir-4763, hsa-mir-12128, hsa-mir-6077, hsa-mir-6730, hsa-mir-9903, hsa-mir-6773, hsa-mir-7-2, hsa-mir-3180-4, hsa-mir-6131, hsa-mir-4289, hsa-mir-10392, hsa-mir-1302-2, hsa-mir-9898, hsa-mir-1302-9, hsa-mir-6872, hsa-mir-4784, hsa-mir-4754, hsa-mir-33b, hsa-mir-12114,
hsa-mir-3609, hsa-mir-10400, hsa-mir-1234, hsa-mir-4486, hsa-mir-4794, hsa-mir-718, hsa-mir-190a, hsa-mir-4665, hsa-mir-6721, hsa-mir-3913-1, hsa-mir-12132, hsa-mir-1179, hsa-mir-4488, hsa-mir-6132, hsa-mir-26a-1, hsa-mir-219a-1, hsa-mir-21, hsa-mir-10a, hsa-mir-760, hsa-mir-3180-1, hsa-mir-1302-10, hsa-mir-1184-1, hsa-mir-449a, hsa-mir-3139, hsa-mir-12119,
hsa-mir-12135, hsa-mir-3928, hsa-mir-27b, hsa-mir-5188, hsa-mir-7112, hsa-mir-4530, hsa-mir-3180-3, hsa-mir-4795, hsa-mir-6796, hsa-mir-4767, hsa-mir-5690, hsa-mir-378a, hsa-mir-670, hsa-mir-3649, hsa-mir-4757, hsa-mir-615, hsa-mir-4728, hsa-mir-5707, hsa-mir-4522, hsa-mir-671, hsa-mir-5087, hsa-mir-6740, hsa-mir-4503, hsa-mir-4508, hsa-mir-1470,
hsa-mir-6842, hsa-mir-3124, hsa-mir-3194, hsa-mir-4660, hsa-mir-4642, hsa-mir-9851, hsa-mir-7155, hsa-mir-6782, hsa-mir-1302-3, hsa-mir-3183, hsa-mir-6129, hsa-mir-7850, hsa-mir-212, hsa-mir-3692, hsa-mir-3650, hsa-mir-128-1, hsa-mir-3913-2, hsa-mir-3180-5, hsa-mir-548f-3, hsa-mir-132, hsa-mir-5693, hsa-mir-3665, hsa-let-7b, hsa-mir-12126, hsa-mir-10523,
hsa-mir-449b, hsa-mir-8089, hsa-mir-24-2, hsa-mir-4697, hsa-mir-5692c-2, hsa-mir-1538, hsa-mir-4322, hsa-mir-4737, hsa-mir-203b, hsa-mir-4710, hsa-mir-10394, hsa-mir-3134, hsa-mir-24-1, hsa-mir-1183, hsa-mir-3648-2, hsa-mir-661, hsa-mir-4746, hsa-mir-6859-2, hsa-mir-6529, hsa-mir-6777, hsa-mir-3195, hsa-mir-10395, hsa-mir-3671, hsa-mir-12136, hsa-mir-4733,
hsa-mir-5004, hsa-mir-1976, hsa-mir-4712, hsa-mir-4751, hsa-mir-5696, hsa-mir-1305, hsa-mir-10393, hsa-mir-12130, hsa-mir-6880, hsa-mir-3661, hsa-mir-6505, hsa-mir-8076, hsa-mir-548v, hsa-mir-6090, hsa-mir-449c, hsa-mir-10398, hsa-mir-3180-2, hsa-mir-12127, hsa-mir-4674, hsa-mir-9-3, hsa-mir-5194, hsa-mir-564, hsa-mir-4804, hsa-mir-3178, hsa-mir-663a,
hsa-mir-4734, hsa-mir-146b, hsa-mir-4520-2, hsa-mir-563, hsa-mir-101-1, hsa-mir-3678, hsa-mir-4516, hsa-mir-548ak, hsa-mir-4747, hsa-mir-6081, hsa-mir-6737, hsa-mir-4726, hsa-mir-5684, hsa-mir-3619, hsa-mir-651, hsa-mir-10397, hsa-mir-342, hsa-mir-1225, hsa-mir-6883, hsa-mir-639, hsa-mir-23b, hsa-mir-3908, hsa-mir-1843, hsa-mir-6089-1, hsa-mir-129-2,
hsa-mir-12122, hsa-mir-6511a-2, hsa-mir-3188, hsa-mir-27a, hsa-mir-10396a, hsa-mir-4638, hsa-mir-12133, hsa-mir-3919, hsa-mir-4678, hsa-mir-4793, hsa-mir-8078

Level 2: binding at a promoter supported by high-throughput data (617):
hsa-mir-1288 hsa-mir-625 hsa-mir-6895 hsa-mir-4469 hsa-mir-16-2 hsa-mir-33a hsa-mir-624 hsa-mir-629 hsa-mir-4782 hsa-mir-1294 hsa-mir-3926-1 hsa-mir-623 hsa-mir-6865 hsa-mir-4470 hsa-mir-4787 hsa-mir-7856 hsa-mir-183 hsa-mir-15a hsa-mir-761 hsa-mir-4422 hsa-mir-4786 hsa-mir-595 hsa-mir-6768 hsa-mir-6821 hsa-mir-6829
hsa-mir-6845 hsa-mir-1469 hsa-mir-586 hsa-mir-93 hsa-mir-3158-1 hsa-mir-640 hsa-mir-6859-3 hsa-mir-6729 hsa-mir-6825 hsa-mir-1238 hsa-mir-6797 hsa-mir-7110 hsa-mir-3150a hsa-mir-1227 hsa-mir-762 hsa-mir-6870 hsa-mir-4448 hsa-mir-6785 hsa-mir-6717 hsa-mir-6515 hsa-mir-1537 hsa-mir-6767 hsa-mir-6734 hsa-mir-6779 hsa-mir-8066
hsa-mir-4315-1 hsa-mir-3614 hsa-mir-1236 hsa-mir-3960 hsa-mir-6124 hsa-mir-4714 hsa-mir-96 hsa-mir-3916 hsa-mir-5697 hsa-mir-548n hsa-mir-6790 hsa-mir-3146 hsa-mir-1303 hsa-mir-1255a hsa-mir-4669 hsa-mir-3130-2 hsa-mir-3610 hsa-mir-7703 hsa-mir-5587 hsa-mir-30e hsa-mir-6770-1 hsa-mir-548c hsa-mir-3138 hsa-mir-3176 hsa-mir-5047
hsa-mir-505 hsa-mir-4744 hsa-mir-6501 hsa-mir-5687 hsa-mir-3179-1 hsa-mir-5095 hsa-mir-18a hsa-mir-7113 hsa-mir-4647 hsa-mir-571 hsa-mir-6791 hsa-mir-6849 hsa-mir-5192 hsa-mir-1289-1 hsa-mir-6871 hsa-mir-6832 hsa-mir-6511b-2 hsa-mir-92a-1 hsa-mir-6855 hsa-mir-103a-1 hsa-mir-2277 hsa-mir-6893 hsa-mir-5585 hsa-mir-5096 hsa-mir-484
hsa-mir-1914 hsa-mir-7150 hsa-mir-4651 hsa-mir-4999 hsa-mir-6727 hsa-mir-8086 hsa-let-7d hsa-mir-4434 hsa-mir-3615 hsa-mir-196b hsa-mir-664a hsa-mir-1276 hsa-mir-6831 hsa-mir-548al hsa-mir-5582 hsa-mir-6506 hsa-mir-3656 hsa-mir-5682 hsa-mir-3677 hsa-mir-6848 hsa-mir-3944 hsa-mir-3137 hsa-mir-1266 hsa-mir-6847 hsa-mir-627
hsa-mir-4706 hsa-mir-580 hsa-mir-6786 hsa-mir-6754 hsa-mir-4449 hsa-mir-5008 hsa-mir-4738 hsa-mir-6084 hsa-mir-1278 hsa-mir-4657 hsa-mir-491 hsa-mir-6743 hsa-mir-4771-2 hsa-mir-4764 hsa-mir-4296 hsa-mir-149 hsa-mir-7706 hsa-mir-4441 hsa-mir-4688 hsa-mir-613 hsa-mir-4637 hsa-mir-499a hsa-mir-4659a hsa-mir-4312 hsa-mir-643
hsa-mir-153-2 hsa-mir-186 hsa-mir-6826 hsa-mir-7114 hsa-mir-4517 hsa-mir-3922 hsa-mir-4646 hsa-mir-8085 hsa-mir-1249 hsa-mir-626 hsa-mir-582 hsa-mir-6834 hsa-mir-4292 hsa-mir-6751 hsa-mir-3132 hsa-mir-6878 hsa-mir-4720 hsa-mir-5001 hsa-mir-3942 hsa-mir-6884 hsa-mir-4485 hsa-mir-621 hsa-mir-2110 hsa-mir-3680-2 hsa-mir-4724
hsa-mir-3192 hsa-mir-4658 hsa-mir-4725 hsa-mir-3153 hsa-mir-19a hsa-mir-15b hsa-mir-6769a hsa-mir-4750 hsa-mir-609 hsa-mir-6728 hsa-mir-3618 hsa-mir-361 hsa-mir-941-3 hsa-mir-4525 hsa-mir-4800 hsa-mir-635 hsa-mir-26a-2 hsa-mir-1255b-2 hsa-mir-17 hsa-mir-548h-3 hsa-mir-548d-1 hsa-mir-3680-1 hsa-mir-548o-2 hsa-mir-6759 hsa-mir-4685
hsa-mir-3655 hsa-mir-30c-2 hsa-mir-6070 hsa-mir-6864 hsa-mir-4306 hsa-mir-6741 hsa-mir-6763 hsa-mir-933 hsa-mir-301a hsa-mir-30b hsa-mir-6816 hsa-mir-4755 hsa-mir-3941 hsa-mir-647 hsa-mir-1343 hsa-mir-7854 hsa-mir-6807 hsa-mir-6875 hsa-let-7f-1 hsa-mir-6889 hsa-mir-6749 hsa-mir-99b hsa-mir-148a hsa-mir-1285-1 hsa-mir-106b
hsa-mir-3128 hsa-mir-4453 hsa-mir-769 hsa-mir-4467 hsa-mir-6793 hsa-mir-3198-2 hsa-mir-3140 hsa-mir-378j hsa-mir-6859-1 hsa-mir-6882 hsa-mir-6820 hsa-mir-1248 hsa-mir-1262 hsa-mir-4765 hsa-mir-6802 hsa-mir-6885 hsa-mir-6736 hsa-mir-4428 hsa-mir-320b-2 hsa-mir-2116 hsa-mir-6877 hsa-mir-1915 hsa-mir-607 hsa-mir-454 hsa-mir-1306
hsa-mir-3611 hsa-mir-648 hsa-mir-2278 hsa-mir-6783 hsa-mir-320a hsa-mir-7111 hsa-mir-6739 hsa-mir-1909 hsa-mir-1322 hsa-mir-553 hsa-mir-548aw hsa-mir-95 hsa-mir-6511b-1 hsa-mir-5090 hsa-mir-3177 hsa-mir-185 hsa-mir-324 hsa-mir-1226 hsa-mir-940 hsa-mir-1292 hsa-mir-4796 hsa-mir-1291 hsa-mir-4741 hsa-mir-6803 hsa-mir-3163
hsa-mir-548j hsa-mir-6758 hsa-mir-26b hsa-mir-590 hsa-mir-6804 hsa-mir-4721 hsa-mir-6837 hsa-mir-425 hsa-mir-3122 hsa-mir-877 hsa-mir-632 hsa-mir-1825 hsa-let-7e hsa-mir-6850 hsa-mir-3191 hsa-mir-548a-3 hsa-mir-4707 hsa-mir-6742 hsa-mir-8075 hsa-mir-6726 hsa-mir-598 hsa-mir-6766 hsa-mir-6854 hsa-mir-6857 hsa-mir-4504
hsa-mir-943 hsa-mir-548ar hsa-mir-8055 hsa-mir-548b hsa-mir-6844 hsa-mir-6781 hsa-mir-22 hsa-let-7a-1 hsa-mir-6748 hsa-mir-1233-1 hsa-mir-3127 hsa-mir-6818 hsa-mir-4749 hsa-mir-130b hsa-mir-30a hsa-mir-6780a hsa-mir-4499 hsa-mir-4723 hsa-mir-3662 hsa-mir-7976 hsa-mir-365b hsa-mir-3940 hsa-mir-378d-2 hsa-mir-6866 hsa-mir-30d
hsa-mir-32 hsa-mir-548bb hsa-mir-4512 hsa-mir-6719 hsa-mir-6888 hsa-mir-1273f hsa-mir-30c-1 hsa-mir-1244-1 hsa-mir-4668 hsa-mir-101-2 hsa-mir-4762 hsa-mir-4743 hsa-mir-4748 hsa-mir-1302-4 hsa-mir-3684 hsa-mir-4479 hsa-mir-4681 hsa-mir-593 hsa-mir-182 hsa-mir-4515 hsa-mir-4799 hsa-mir-5091 hsa-mir-1539 hsa-mir-4648 hsa-mir-129-1
hsa-mir-628 hsa-mir-1180 hsa-mir-6732 hsa-mir-3181 hsa-mir-637 hsa-mir-4797 hsa-mir-4730 hsa-mir-345 hsa-mir-3909 hsa-mir-6853 hsa-mir-1268b hsa-mir-5006 hsa-mir-3620 hsa-mir-544b hsa-mir-6840 hsa-mir-210 hsa-mir-3654 hsa-mir-548aq hsa-mir-6770-3 hsa-mir-16-1 hsa-mir-4315-2 hsa-mir-4691 hsa-mir-203a hsa-mir-1178 hsa-mir-4779
hsa-mir-2861 hsa-mir-7851 hsa-mir-3136 hsa-mir-548e hsa-mir-1271 hsa-mir-1273g hsa-mir-107 hsa-mir-6881 hsa-mir-4295 hsa-mir-4655 hsa-mir-6750 hsa-mir-3160-1 hsa-mir-6856 hsa-mir-2909 hsa-mir-6800 hsa-mir-4709 hsa-mir-6879 hsa-mir-548s hsa-mir-19b-1 hsa-mir-3115 hsa-mir-576 hsa-mir-6789 hsa-mir-193a hsa-mir-7974 hsa-mir-6822
hsa-mir-562 hsa-mir-644a hsa-mir-6504 hsa-mir-4440 hsa-mir-6819 hsa-mir-614 hsa-mir-3605 hsa-mir-638 hsa-mir-6512 hsa-mir-4673 hsa-mir-3607 hsa-mir-558 hsa-mir-941-5 hsa-mir-4745 hsa-mir-6862-2 hsa-mir-4451 hsa-mir-7705 hsa-mir-6746 hsa-mir-1284 hsa-mir-3165 hsa-mir-616 hsa-mir-3653 hsa-mir-5189 hsa-mir-6508 hsa-mir-5009
hsa-mir-7106 hsa-mir-6747 hsa-mir-5000 hsa-mir-641 hsa-mir-4690 hsa-mir-4263 hsa-mir-3935 hsa-mir-5094 hsa-mir-5089 hsa-mir-25 hsa-mir-6133 hsa-mir-4653 hsa-mir-611 hsa-mir-3199-2 hsa-mir-3116-1 hsa-mir-6886 hsa-mir-5584 hsa-mir-942 hsa-mir-4444-1 hsa-mir-1281 hsa-mir-548l hsa-mir-3936 hsa-mir-3202-1 hsa-mir-8077 hsa-mir-151a
hsa-mir-601 hsa-mir-6755 hsa-mir-125a hsa-mir-1229 hsa-mir-6813 hsa-mir-6874 hsa-mir-6890 hsa-mir-937 hsa-mir-6823 hsa-mir-658 hsa-mir-4644 hsa-mir-5695 hsa-mir-3939 hsa-mir-6892 hsa-mir-6733 hsa-mir-7109 hsa-mir-636 hsa-mir-4766 hsa-mir-339 hsa-mir-4480 hsa-mir-3133 hsa-mir-6827 hsa-mir-7-1 hsa-mir-6852 hsa-mir-4663
hsa-mir-1253 hsa-mir-3657 hsa-mir-340 hsa-mir-6511a-1 hsa-mir-554 hsa-mir-8064 hsa-mir-4285 hsa-mir-1910 hsa-mir-583 hsa-mir-579 hsa-mir-3155a hsa-mir-4677 hsa-mir-4687 hsa-mir-3658 hsa-mir-3173 hsa-mir-5187 hsa-mir-6810 hsa-mir-92b hsa-mir-1273d hsa-mir-20a hsa-mir-6799 hsa-mir-3179-4 hsa-mir-941-2 hsa-mir-4633 hsa-mir-4511
hsa-mir-3912 hsa-mir-301b hsa-mir-6894 hsa-mir-3164 hsa-mir-6869 hsa-mir-620 hsa-mir-7108 hsa-mir-4523 hsa-mir-3651 hsa-mir-103a-2 hsa-mir-589 hsa-mir-6812 hsa-mir-3120 hsa-mir-4639 hsa-mir-3157 hsa-mir-3973 hsa-mir-6514 hsa-mir-619 hsa-mir-4317 hsa-mir-6808 hsa-mir-574 hsa-mir-1307 hsa-mir-5581 hsa-mir-6815 hsa-mir-6762
hsa-mir-3691 hsa-mir-597 hsa-mir-5706 hsa-mir-1254-1 hsa-mir-4727 hsa-mir-588 hsa-mir-634 hsa-mir-7107 hsa-mir-6761 hsa-mir-6851 hsa-mir-4534 hsa-mir-148b hsa-let-7i hsa-mir-6752 hsa-mir-4742 hsa-mir-140 hsa-mir-765 hsa-mir-1302-11 hsa-mir-4519 hsa-mir-6861 hsa-mir-6801 hsa-mir-7161 hsa-mir-1273c hsa-mir-550a-3 hsa-mir-4700
hsa-mir-4258 hsa-mir-659 hsa-mir-191 hsa-mir-6735 hsa-mir-550a-1 hsa-mir-550a-2 hsa-mir-664b hsa-mir-6745 hsa-mir-1182 hsa-mir-1304 hsa-mir-6836 hsa-mir-4498 hsa-mir-3613 hsa-mir-8072 hsa-mir-548k hsa-mir-6778 hsa-mir-6833 hsa-mir-4667 hsa-mir-4680 hsa-mir-4438 hsa-mir-922 hsa-mir-4781 hsa-mir-4257 hsa-mir-6806 hsa-mir-6873
hsa-mir-941-1 hsa-mir-2467 hsa-mir-6780b hsa-mir-1293 hsa-mir-6075 hsa-mir-591 hsa-mir-630 hsa-mir-6838 hsa-mir-3659 hsa-mir-4729 hsa-mir-4761 hsa-mir-6125 hsa-mir-548ac hsa-mir-1913 hsa-mir-6824 hsa-mir-3652 hsa-mir-1233-2 hsa-mir-4672 hsa-mir-939 hsa-mir-6079 hsa-mir-6776 hsa-mir-6516 hsa-mir-941-4 hsa-mir-6862-1 hsa-mir-4753
hsa-mir-6868 hsa-mir-6798 hsa-mir-5088 hsa-mir-6764 hsa-mir-555 hsa-let-7g hsa-mir-3917 hsa-mir-3162 hsa-mir-4326 hsa-mir-1181 hsa-mir-4482 hsa-mir-3064 hsa-mir-4458 hsa-mir-4769 hsa-mir-3121 hsa-mir-744 hsa-mir-4641
